# glycerol-3-phosphate dehydrogenase (NAD+) activity

Organism: Caenorhabditis elegans
Source: Gene Ontology annotations
Aspect: molecular function
Evidence codes: IEA electronic annotation

Catalysis of the reaction: NAD+ + sn-glycerol 3-phosphate = dihydroxyacetone phosphate + H+ + NADH.

Genes annotated directly (2):
- gpdh-2 (Glycerol-3-phosphate dehydrogenase;putative glycerol-3-phosphate dehydrogenase 2): enables, IEA
- gpdh-1 (Glycerol-3-phosphate dehydrogenase): enables, IEA

Identifier: GO:0141152
Synonyms: alpha-glycerol phosphate dehydrogenase (NAD) activity; alpha-glycerophosphate dehydrogenase (NAD) activity; glycerol phosphate dehydrogenase (NAD) activity; glycerol-3-phosphate dehydrogenase (NAD) activity; glycerol-3-phosphate dehydrogenase [NAD+] activity; glycerophosphate dehydrogenase (NAD) activity
Parent terms: is a glycerol-3-phosphate dehydrogenase [NAD(P)+] activity
